LINC02765
Homo sapiens, Enrichr library lncHUB lncRNA Co-Expression

Set type: genes whose expression correlates most with the named gene across public RNA-seq samples
Resource: https://amp.pharm.mssm.edu/lnchub/

Genes (100):
C10orf90, TMEM229B, SLC27A3, PSMC3IP, ITPKB, PMEL, MELTF, COMMD4, RCCD1, BACE2, RFC2, WFDC1, PFKFB4, FAM167B, VAT1, TEKTIP1, SEPTIN9, SLC38A8, EN2, GSTO1, NT5M, SLC16A6, SLC5A4, SLC7A5, MCAM,
TP53TG3C, PLEKHO2, MFSD12, CHCHD6, MC1R, CAPG, TIMM50, LMF2, FEN1, CAPN3, VPS18, CDK2, CHAF1B, ASB2, TP53TG3B, ABCD1, ROPN1, NAA10, FBXL22, TP53TG3D, H2AZ1, SNCA, RASL12, TRPM1, UNC45A,
KCNAB2, VPS33B, TRIM62, RUNX3, MAD2L1BP, PRDM7, BIN3, TP53TG3E, MYOCD, TP53TG3F, GPR161, RPUSD3, CLCN7, OR5T3, UCN2, TLNRD1, C8orf58, SNX8, SCML4, TYR, NCAPH2, TSPAN10, FMN1, ACOT7, SOX10,
RENBP, GYPC, ARPC1B, UBAP1L, SAMM50, MAD1L1, PKN3, SLC45A2, ENTHD1, TRPV2, SLAMF9, MICAL1, PSEN2, MITF, PARVB, TP53TG3, IGSF8, FNTB, AVPI1, WIPI1, CLN6, JPH2, SLX9, RPP25, GPR143
